Relations of Homo sapiens OTUB2 in curated interaction databases, through Pathway Commons

OTUB2 interacts with APP (BioGRID) [PMID 21832049]; ARRDC3 (IntAct/BioGRID) [PMID 25416956, 32296183]; ATXN3 (IntAct/BioGRID) [PMID 19615732, 32814053]; CCR1 (BioGRID) [PMID 33961781]; CDIP1 (IntAct/BioGRID) [PMID 32296183]; CPLX3 (IntAct/BioGRID) [PMID 28514442]; CPSF6 (IntAct/BioGRID) [PMID 25416956]; CTNNB1 (BioGRID) [PMID 30323974]; DAZAP2 (IntAct/BioGRID) [PMID 32296183]; DDX28 (BioGRID) [PMID 30662561]; EEF1A1 (BioGRID) [PMID 30662561]; EIF4A3 (BioGRID) [PMID 30662561]; FAM168A (IntAct/BioGRID) [PMID 21516116, 25416956, 31515488, 32296183]; GAPDH (BioGRID) [PMID 30662561]; GLI2 (BioGRID) [PMID 30241937]; GPBP1 (IntAct/BioGRID) [PMID 28514442]; GTF2I (IntAct/BioGRID) [PMID 19615732]; HNRNPF (BioGRID) [PMID 30662561]; HSPA9 (IntAct/BioGRID) [PMID 30021884]; KCTD6 (BioGRID) [PMID 33961781]; KRT31 (BioGRID) [PMID 25416956]; KRT40 (BioGRID) [PMID 25416956]; LRRK2 (IntAct) [PMID 31046837]; LZTS2 (IntAct/BioGRID) [PMID 25416956]; MAGEA11 (IntAct/BioGRID/HPRD) [PMID 16189514].
OTUB2 interacts with MAVS (BioGRID) [PMID 19996094]; MID1 (IntAct/BioGRID) [PMID 25416956]; MID2 (IntAct/BioGRID) [PMID 25416956]; MKRN1 (IntAct/BioGRID) [PMID 32296183]; MPRIP (BioGRID) [PMID 33961781]; MYC (BioGRID) [PMID 35217790]; NCOA5 (BioGRID) [PMID 30662561]; NEDD8 (BioGRID) [PMID 34642328]; NEXN (BioGRID) [PMID 33961781]; NMRAL1 (BioGRID) [PMID 24763515, 31796584]; NPM1 (BioGRID) [PMID 34671086]; NPSR1 (BioGRID) [PMID 33961781]; NR4A1 (BioGRID) [PMID 30905540]; PEMT (BioGRID) [PMID 33961781]; PHLDA2 (IntAct/BioGRID) [PMID 32296183]; PIAS3 (BioGRID) [PMID 30472188]; PJA1 (BioGRID) [PMID 22626734, 35611163]; PKM (BioGRID) [PMID 30662561, 34671086]; PLEKHB2 (IntAct/BioGRID) [PMID 32296183]; PMEPA1 (IntAct/BioGRID) [PMID 32296183]; POLDIP3 (BioGRID) [PMID 30662561]; PPP1R9A (BioGRID) [PMID 33961781]; PRPF19 (BioGRID) [PMID 30662561]; PTBP1 (BioGRID) [PMID 30662561]; RARA (BioGRID) [PMID 34671086].
OTUB2 interacts with RBCK1 (BioGRID) [PMID 23105109]; RCC2 (BioGRID) [PMID 30662561]; REL (IntAct/BioGRID) [PMID 25416956, 32296183]; RFFL (BioGRID) [PMID 22626734]; RNF123 (BioGRID) [PMID 29676528]; RNF126 (BioGRID) [PMID 23105109]; RPL3 (BioGRID) [PMID 30662561]; RTCB (BioGRID) [PMID 30662561]; SDCBP (IntAct) [PMID 26787460]; SENP1 (BioGRID) [PMID 30472188]; SERBP1 (BioGRID) [PMID 30662561]; SIAH1 (IntAct/BioGRID) [PMID 25416956]; SNAI1 (BioGRID) [PMID 31911859]; SOX10 (BioGRID) [PMID 30662561]; SP1 (IntAct/BioGRID) [PMID 35140242]; SPART (IntAct/BioGRID) [PMID 32296183]; SUMO3 (BioGRID) [PMID 30472188]; TP53BP2 (IntAct/BioGRID) [PMID 25416956, 32296183]; TRAF3 (BioGRID) [PMID 19996094]; TRAF6 (IntAct/BioGRID) [PMID 19996094, 23105109, 32296183]; TRAPPC11 (BioGRID) [PMID 33961781]; TRAPPC12 (BioGRID) [PMID 33961781]; TRAPPC13 (BioGRID) [PMID 33961781]; TRAPPC4 (BioGRID) [PMID 33961781]; TRAPPC6B (BioGRID) [PMID 33961781].
OTUB2 interacts with TRAPPC8 (BioGRID) [PMID 33961781]; TRIM2 (BioGRID) [PMID 23105109]; TRIM21 (BioGRID) [PMID 30662561]; TRIM25 (BioGRID) [PMID 23105109]; TRIM26 (BioGRID) [PMID 23105109]; TRIM27 (BioGRID) [PMID 23105109]; TRIM39 (BioGRID) [PMID 23105109]; TRIM5 (BioGRID) [PMID 23105109]; TRIM54 (IntAct/BioGRID) [PMID 22626734, 25416956, 31515488]; TRIM55 (BioGRID) [PMID 22626734]; TRIM63 (BioGRID) [PMID 22626734]; TRIM8 (IntAct/BioGRID) [PMID 23105109, 32296183]; TRIP6 (BioGRID) [PMID 25416956]; U2AF2 (BioGRID) [PMID 30662561]; UBC (BioGRID) [PMID 18954305, 23827681, 25590432, 29576527, 31494268]; UBE2N (BioGRID) [PMID 20725033]; USP21 (BioGRID) [PMID 22626734]; USP28 (BioGRID) [PMID 22626734]; USP32P2 (BioGRID) [PMID 19615732]; VIM (BioGRID) [PMID 30662561]; WWTR1 (BioGRID) [PMID 30472188]; YAP1 (BioGRID) [PMID 30472188]; ZNF211 (BioGRID) [PMID 30662561].